dipeptide transmembrane transporter activity
Pseudomonas aeruginosa PAO1, Gene Ontology annotations

Enables the transfer of a dipeptide from one side of a membrane to the other. A dipeptide is a combination of two amino acids linked together by a peptide (-CO-NH-) bond.

Identifier: GO:0071916
Parent terms: is a oligopeptide transmembrane transporter activity
Aspect: molecular function
Evidence codes: IBA biological aspect of ancestor; IDA direct assay

Genes annotated directly (4):
- PA4503 (ABC transporter permease): enables, IDA PMID:25338022; IBA
- PA4504 (ABC transporter permease): enables, IDA PMID:25338022; IBA
- PA4505 (ABC transporter ATP-binding protein): enables, IDA PMID:25338022; IBA
- PA4506 (peptide ABC transporter ATP-binding protein): enables, IDA PMID:25338022
